Therapeutic Target Database, clinical trial target

Drugs by highest clinical status
Phase 1: GRN-300
Investigative: HG-9-91-01 (inhibitor)

Function: Positive regulator of mTOR signaling that functions by triggering the degradation of DEPTOR, an mTOR inhibitor. Involved in the dynamic regulation of mTOR signaling in chondrocyte differentiation during skeletogenesis. Negatively regulates cAMP signaling pathway possibly by acting on CRTC2/TORC2 and CRTC3/TORC3 (Probable). Prevents HDAC4 translocation to the nucleus (By similarity).
EC number: EC 2.7.11.1
Synonyms: Serine/threonine-protein kinase SIK3; Serine/threonine-protein kinase QSK; Salt-inducible kinase 3; SIK-3; KIAA0999
Gene: SIK3
Target: SIK family kinase 3 (SIK3)
